ZNF740 (zinc finger protein 740)
Homo sapiens, GTRD 20.06

Method: at least one ChIP-seq meta-cluster of the factor in the promoter, -1000 to +100 bp from the transcription start site

Bound genes (1669):
BRSK1, ACAP3, ARID4B, SPTBN4, S100A13, GRHPR, DDX54, SSR4, RBM7, DENND4B, TENT4B, STK25, SKIDA1, GATA2, TPTEP1, TSC1, MYCL, LINC01089, CNTN3, NIBAN2, SHOX2, UBA7, MARF1, LINC02870, KIAA0586,
ANTKMT, PPFIA4, METAP1, SH2D6, ENSG00000267477, MAPK11, ZNF436-AS1, ZNF768, AC003102.1, IST1, CSF3R, MED13, AGAP2, ZDHHC8BP, CNOT12, LACTB2, SSC4D, ASCC1, ZKSCAN2-DT, ANKRD13C-DT, ZFP62, ILRUN, HSPB9, LINC01366, RTL6,
RITA1, SNAI1, CTDSP1, RPL36P10, LCORL, TSPAN4, GRIN3B, LIMS1, ENSG00000229282, EIF4G1, XIST, BCL9, RN7SKP175, PCBP2, AFF1, LNC-LBCS, CLTC, GUK1, MIR6821, BLVRB, WDR90, BRAF, RPS7, RPGR, LINC01134,
WDR26, POLR2J, UBR4, SNORD3J, ABL2, VEGFB, ENTPD6, TAF9, FABP5P3, BLVRA, INO80, MLLT6, ENSG00000255432, UBXN11, RICTOR, ANAPC16, SHLD2, HDLBP, AP000547.3, LINC02920, GYS1, RPS2P4, MIS12, DRC4, ENSG00000264970,
LPXN, HOXB-AS1, RAE1, HARBI1, PTPN12, PPP3R1, ENSG00000255679, ATXN1L, TTC5, PTPRS, STX16-NPEPL1, BCR, WDR83, ENSG00000230555, NOTCH3, PROSER2-AS1, AC114271.1, ENSG00000258777, HHEX, COX20, MAGEF1, POMT1, PSMD7, SLC20A1, YWHAZ,
VSTM5, PAFAH1B3, PRKD2, ZEB1, AC010654.1, SMARCA4, ZNF687, IKZF4, FTL, PCGF2, STXBP4, UNC13A, SBNO1, TRAF4, TTC7A, HERC4, CEP63, ENSG00000277524, EP300, DERL2, MPP1, MIR4487, RNF14, EIF4G3, RNY4,
HTRA2, ZEB2, SAP25, NFE2L2, GRK6, SETD1B, OAF, SNORA56, CDKL3, CARS2, ZFAND2B, ZC3H7A, ENSG00000255073, GATAD1, DIAPH1, PPP1CA, WSB2, PPP1CC, TMTC4, ENSG00000236008, CMIP, ENSG00000197536, ENSG00000274934, TAL1, GSTM2,
ELFN1-AS1, LRRC58, ENSG00000274874, MIR3181, TEX14, AMOTL1, DNAJC30, ATP5F1A, SATB2, H2BC5, ARNT, S1PR2, ENSA, ZNF664, GCAT, TFEB, CERT1, C11orf98, HOMEZ, PRKAG1, RPL23AP5, MIR1538, PDE4A, PNPLA7, PURA,
STX16, PLXNA3, GTF2IP4, PIK3R1, RASSF5, DHRS13, EXOC3L4, ZBED6, ZNF580, KLF6, NSD1, ATXN2, SMAD3, FKBP8, TOP1MT, HEXIM2, JPH3, CCND2, ENSG00000233825, IMPDH1, UNKL, ENSG00000273674, CAPN1, MIS18A, MYL6,
LTBP4, AKT2, CHCHD10, HDAC7, SLC16A6, MGME1, PPP1R26, CDC42EP1, AF131215.7, PPP1R10, EEF1D, ZBTB21, CHRNA1, POLE3, MNS1, WDTC1, TZMP1, TIMM44, LMAN2L, ACTR3B, NME3, HEXD, PARK7, RPTOR, MTNAP1,
FAM193B, ANKRD11, USP38, SRRM2, ZXDC, CYTH1, DMXL1, TIPE1, AARS1, KDM6B, TET3, RPS6KA3, TTC17, ENSG00000279453, LOC100287808, ZFYVE1, ENSG00000279281, TBXAS1, AC008972.1, ENSG00000224311, ENSG00000272269, ITPR3, SCML1, EOLA2, EFCAB5,
SUPT20H, TMIE, ODR4, AMN1, ASH1L, LINC01229, COPZ1, RPL23A, CEP170, SMARCA1, HLA-DMA, COX17, AMD1, AC022098.2, UBE2I, LRCH4, GPR107, PRDX4, SLC40A1, SEPTIN11, ECI2-DT, MAN1C1, HMGB1, PLAGL1, GGPS1,
DIS3, GAB1, CDK12, KCTD7, H4C8, SCIN, CHCT1, PICK1, ZNF346, RNF2, CRK, EIF5A, MYO18B, POLN, CLPX, MAX, SFR1, RNVU1-28, FAM78B, RBM33-DT, PRELID3BP5, MPG, ENSG00000182912, HMX3, BBX,
TRPS1, VCF1, CSNK2B, PRKCB, NUCB2, LOC105369728, LNX2, TCP11, SH2B1, ESR2, VPS51, ARL6IP6, JADE2, HMG20B, ENSG00000270562, EPC2, SSBP3, CPSF1, MTA2, STRN4, PDP1, PGGHG, GLUD1, ADSS1, ENSG00000225727,
AC087752.3, SMPD4, PLEC, USP44, ERCC1, HMGN1, HEY1, MAFA, ENSG00000255835, TMEM129, STK35, ADH5, ERP29, TAF1, MVB12A, KEL, LMNB2, DNAAF10, PTPN4, ENSG00000260519, C1orf174, NEAT1, BPTF, AP2A1, BCL9L,
KCNJ4, N4BP2L2, RAD17, CHTF18, GPR180, ILRUN-AS1, DPP8, TXN, SUMO1, DAXX, F8, FLII, DDX11L17, POLK, ENSG00000262481, RBM39, BEST1, BTNL12P, ADD2, ZFP36L1, INTS6, HOXB6, MIR6835, VRTN, TSPYL1,
TRAF3, ADK, UBXN10-AS1, LOC124904669, MSMP, ING1, ENSG00000273345, ASXL1, PUM1, KCNJ8, LMTK3, HMG20A, MAGI1, ENSG00000265342, USP38-DT, SINHCAF, ENSG00000281227, TLK1, FXYD5, SS18L1, AKAP9, ZC2HC1C, AC067930.1, SHBG, ATP2B4,
DNAJC7, ZYG11B, CACNA1H, BRI3, ENSG00000163602, AAK1, CILP, ENSG00000249494, NEDD8, PSMB6, MCFD2, ZC3H3, H3-3A, ADAM17, PSME4, RSF1, SMG7-AS1, LDAF1, SCAMP2, POU6F1, TBC1D8B, E2F2, WAC, MAP1A, MAZ,
PCGF1, HIF1A, ARAP1, BMP2K, UTP4, ZNF200, GDF11, LINC02130, LOC730098, ENSG00000254762, KCNQ1OT1, PATZ1, SLC8A2, AC068473.5, ATXN7L3, SEPTIN2, KDM2B, SEMA4G, ZNF329, TMC6, PCYOX1L, ENSG00000282682, ATP11C, F2RL3, DDIT3,
SSNA1, EFCAB14, EOGT, CTBP2, LOC105372725, CREB3L1, IL6ST, JADE1, EFHD2, ENSG00000275372, YWHAG, FGD6, UNKL-AS1, CNTRL, SNX16, SKIL, SLC2A1, SUSD6, GLA, RNF43, EXOSC7, PREX1, PHF12, INPPL1, ENSG00000267059,
HS3ST3B1, RLN3, HNRNPLL, LAMA5, MIR548AW, AC004771.3, ELF2, F12, ENSG00000256742, ABHD6, TPX2, CD99P1, VEZF1, ARAP3, HOXB9, NDE1, RETREG2, PIAS4, C1orf74, SCO2, AP4S1, HNRNPL, YLPM1, AKT3, NUDT18,
ST7L, CHIC1, ABHD17A, ATP6V1A, ZMAT1, SRCAP, HOXB3, IER2, CDK5RAP2, DKKL1, GRB2, NBR1, HNRNPH2, RUMY1, GTF3C2-AS2, CCNB3, NME4, AL359182.1, SPRED2, MORF4L2, CCDC92, WAPL-DT, IDH3G, NDUFAF2, UBE2Q1,
ENSG00000169084, MATN1, MICALL1, ARHGAP5, ANP32B, DCP1B, MEF2C, USP22, MRPS2, UBE3A, ACTR3, LOC100505942, MBD6, TRIB2, ENSG00000231154, SLC25A23, ENO3, GPR199P, CDC26, AC096920.1, BBC3, RASL10B, CEP164, CTDP1, MATN1-AS1,
PAXIP1-DT, CADM1, NAA50, MIR1208, TASOR2, AC005342.1, HDHD3, NR4A1, HLCS, FARP2, CDCA4, EIF4E, MXD1, BCL2L1, RHOBTB3, RBM26-AS1, OLFM2, ANKRD34A, UBL3, ENSG00000271855, ENSG00000256464, TULP2, SSR1, MFN1, SATB1,
RGL1, CTPS1, AP000936.1, SLC61A1, ANO7, GSTO1, MZT2B, C19orf38, PGM3, RCOR1, DUSP7, AP000892.1, PKNOX2-DT, TIGD5, EIF4B, HAPSTR2, ENSG00000245385, SAMD12, LOC124903852, HAUS3, TRMT112, DDX55, CUX1, AC007405.2, ENSG00000241990,
CASTOR2, TAGLN2, AC104564.4, TUG1, KDM5B, SLC7A6, HR, KMT5B, KLHDC4, ANXA4, DTD1, LOC124904890, HNRNPH3, PDGFA-DT, INHA, NFKBIL1, KRI1, EPHB4, FBXL19, UBR1, AL356488.2, MIR4472-2, YIF1B, WDR54, CEP131,
TRIB1, PLCG1-AS1, NCOA2, CTSH, ENSG00000278144, BAG2, PIK3CA, UBE2Z, ENSG00000259054, REM2, SGO2, ATP5MC1, RARA, SP1, CA11, TNRC6A, ARRDC2, TRNP1, AC023509.3, TUBA4A, PFN1, UBE3D, CCDC163, TPR, ZMIZ2,
GAL3ST1, KDM3B, CUL4B, RHBDD2, R3HCC1, LDOC1, VEGFA, SIK3, BCRP8, LEMD1, TRPA1, ZNF644, TNK2, TEAD2, VPS28, ENSG00000263020, MEIS3, TRPM4, C4orf36, MIR9-3HG, ZBTB7A, RBCK1, SLC25A6, POLR2E, HSP90AA1,
ENSG00000278954, LOC102723305, KAT2B, NHLRC2, POLR2L, SAMD11, PGAP6, TGIF1, SHKBP1, CNOT8, RAB3IL1, C8orf58, FGFRL1, TUBB2A, LENG8, RHBDF1, ATXN2-AS, ANP32A, ZNF318, AC008622.2, NAA40, ENSG00000178882, RNVU1-18, CDK13, LAMTOR3,
MATK, NRN1L, FAM217B, MAP3K12, ENSG00000176933, WDR37, PDE3B, ZNF687-AS1, HNRNPA2B1, TMCC2, NFKBIA, MAGEA1, TMED3, RNU2-17P, MICU3, KCNN1, TARBP2, MAPKAPK3, PCBP1-AS1, EIF2D, NOTUM, APEH, GNAI2, AAMDC, ENSG00000141858,
TMEM198B, FBXO24, AL023806.1, DIXDC1, LBH, SRCIN1, CCDC28A-AS1, MAGED2, MMP17, ARHGEF25, AUP1, TPT1, MAP2K4P1, BUD23, SLCO4A1, CHRNE, GPR161, TOP3B, BNIP1, TMED1, NFIC, ELF4, AMPD3, FOXP1, LRFN4,
SOX5, RBFOX2, MTF2, PASD1, ZNF559-ZNF177, HDHD5, ZEB2-AS1, HIF1A-AS3, ERGIC1, EIF4A1, LOC100507053, PRRT1, DHX58, FSCN1, MIR4466, ITGAV, NFYC, SCYL1, ZBTB42, ENSG00000244627, MIDN, MIR9-1HG, ZNF410, P3H3, GFI1B,
PRDM10-DT, RPS12, DBP, CALM1, AC015912.3, AMPD2, TERC, RABGAP1, AC012531.1, ENSG00000239500, TAF15, AL590714.1, PTPN7, ID1, ENSG00000254333, ACTR8, ZNF623, KIF21A, ERFE, GABARAP, AC020922.4, FTX, MAFTRR, TENT2, PRPF40A,
ANAPC2, CCDC86, DAND5, MCMBP, ENSG00000273270, CLIC2, NR2F6, CACNA1A, PFKM, IFT122, HYAL2, NIPA1, ATG13, THAP6, MAGEC1, SCRT1, INHBE, DDX19B, ZHX1-C8orf76, ENSG00000260285, DNALI1, ATP7B, AGAP1, SEMA4C, AC009403.2,
LZTS2, GLI1, CSNK1E, DDX23, TEX9, CYREN, ZFTRAF1, SATB2-AS1, TRIM32, CCND2-AS1, ENSG00000227910, HCFC1, ENSG00000267416, MUC4, B4GAT1, AL358613.2, USP32, AP1G1, TTC41P, KLHL25, RREB1, NATD1, AL034548.1, BRD2, ZBED1,
ENSG00000261514, NOVA2, DGKZ, PLK1, TRIM8, EPC1, LINC01623, CITED2, AHDC1, JRK, MIR3190, ARHGAP23, RGS12, BCL2L2, RHBDL1, RPRD2, SLC39A7, CNPPD1, AMFR, DNAJA1, ORC4, E2F3, GTF2IRD2, ZBTB39, SYNGAP1,
ENSG00000267047, MGAT4B, AC017083.1, UBAP2L, TLE2, ARHGAP22, PHF21A, IMPA2, SDF4, NUDT12, GTF2IRD2B, PLEKHA7, PUSL1, AC133550.3, STAR, ZNF771, SCARNA2, MIR4285, ATF6B, ZNF581, KAT2A, SCN1B, SOX18, MRPL41, TMOD1,
SLC25A22, MTPAP, USP34-DT, MSL1, POLR2J2, LRCH1, KPNB1, SNHG25, LINC00339, COL1A1, FOXO4, MDM2, APH1A, IPO8, PAQR6, ANKRD13B, ZDHHC8, METRN, OARD1, CD81-AS1, PAXIP1, DPF1, MARCHF6, HIVEP1, GART,
B4GAT1-DT, ZNF524, KMT2C, NEDD8-MDP1, SMIM29, NDUFB2, CCDC28A, APC2, PRR12, VIRMA, U2AF2, FSD1, TMEM216, PITHD1, TPSP2, NFKB1, PPP2R2A, TNRC18, YES1, SBNO1-AS1, MUL1, AC009061.1, LURAP1, HOXB2, METTL27,
AL645941.1, VPS11, PTPN18, SNORA50C, CGRRF1, ATP8B3, PDGFA, TLE5, LINC03016, RBX1, LSR, EIF3J-DT, ZNF628, MAML2, MIR3613, PSMA7, AC135048.3, FUNDC2, DBNDD1, TMEM39A, HDAC6, SMG1P3, POLR2J2-UPK3BL1, ARCN1, ABTB2,
ENSG00000258655, AC010319.3, ZBTB4, LIG1, XKR6, C3orf38, ZEB1-AS1, SYCP2, PPP2R5B, ENSG00000231160, CAPZA1, VAV2, VPS37B, KRT8, GIPR, VANGL2, ARPC1B, NEXN, CYLD, GAB3, PHF1, SYT3, ENSG00000228703, SDCCAG8, DRAM1,
TYW3, XPO1, MZT2A, NFYA, TSPOAP1-AS1, ZMYM2, DPY19L4, RBM10, QKI, UQCR11, INF2, GSTM4, CFAP298, CNIH3, CDC16, NOSIP, SAT2, AMN1-AS1, PRPF4, C9orf43, BRPF3, ZHX1, ATXN2L, IGF2BP2, FKBPL,
CXXC5, TSHZ1, ZFP91, LDHA, MANSC1, TIMM9, ATP1B2, LRRC51, TPGS1, HSP90B1, PRMT1, AC091271.1, IDH1, ENSG00000213888, PHC1, MMP11, MTBP, SLC18B1, ADPGK, RGL2, TMEM116, ABITRAM, BRD7, EIF3J, RPS6KB2,
CDC25C, SAE1, BMI1, USP34, ADAR, PPM1D, FRG1JP, RAP2C-AS1, TPP1, NFATC3, ITPKB, AC019131.1, NYAP1, ENSG00000272459, TM9SF4, KLHL13, LINS1, RNVU1-27, IGF2R, YWHAE, CD9, ENSG00000253618, CSKMT, DYNC1LI2, RAP2C,
AL161756.1, LTAP1, AP000894.4, ATP1B3, FLT3LG, KCNIP2, SNHG26, HAUS8, AC083862.2, GNB2, MLLT10, SEC24C, DENND1B, NEO1, ADGRE5, PHACTR2, KLF4, BCORL1, ANP32E, TFE3, HDAC5, AC026202.3, EED, DUSP16, ACTB,
TRIM46, PNO1, GTF2I, INPP5J, SNORD42B, PITPNM3, PALM3, SHFL, GHDC, TM2D1, ENSG00000255093, STMP1, AC009139.1, ZNF787, CROCC, MILR1, LDAH, LMO4, RGS4, AF213884.3, SLC12A9, ETF1, GPRIN1, UHRF1, ARHGEF7,
CRB2, ZNF503-AS1, JAG2, DNMT1, ENSG00000227946, SRRM2-AS1, DENND1C, LOC124903670, ENSG00000237786, PMS2P4, PROCA1, GALNT16, SNRNP25, ENSG00000259910, GFOD1, WASL, TMEM70, ZNF395, RBM26, MECP2, GTF2IP1, DNAJC14, RAB3A, SYCN, APBA2,
ENSG00000266929, HOXC9, DNAJB13, ASB7, LMF2, GET1, LOC100533852, PCNX4, LINC01144, AC007686.3, STRN3, SRGAP2, COPS7A, ENSG00000269859, ROCK2, KLK10, EHD1, COIL, SMIM10L2A, IDI1, NAGLU, CBX3, CERS4, WDR83OS, ENSG00000261304,
RPS6KA4, ENSG00000240429, TRMT61A, ATP2C1, MED13L, TRABD, ZDHHC3, BZW2, ZC3H4, SNORD104, ITGA5, CACNA2D2, SLX4, SACK1E, PEAK1, DPP9, ZBTB14, RNVU1-22, POGZ, ZNF467, LINC01391, CHD4, ACYP2, PI4KB, UCK1,
TXN2, MARCHF2, C1RL, RILP, TFB2M, POU2F1, XPO7, ISL2, ZSCAN31, MORF4L1, MRPL13, GNL3L, AC104758.2, ENSG00000280138, S100A1, MAP3K8, RNU5A-1, ENSG00000254635, MEX3B, POLR3K, TBC1D32, SFMBT1, ENSG00000278922, DYNC1LI2-DT, HSD3B7,
CNOT4, GAD1, PKP2, COXFA4L2, GCC2-AS1, EZH2, SLC12A2-DT, FAM193A, ENSG00000261215, OPLAH, VAT1, PCF11, MACIR, LINC02798, ENSG00000275121, WASL-DT, PHF23, SNORA48, CYGB, AL391069.3, PRR5, QPCT, RAB10, NFAT5, RIC1,
SRSF10, TBX21, ZNF227, HJV, DYNLL1, MYO15B, VEZT, PURB, SCARB1, LOC101926907, GSPT1, FAM21EP, BCL2L2-PABPN1, RELA, CLDN6, HOXB5, ENSG00000267532, Y_RNA, EBP, TONSL, CLCNKB, SPESP1, VAV1, PSCA, TMEM245,
CAPN1-AS1, TRIM25, HSP90AB1, ATP6V1G2, TACC3, ANKMY2, FXN, BCAR1, FIZ1, KCTD15, AC100803.3, ABCA7, KDM5A, NKRF, PNISR, AL359710.1, PLA2G12A, G3BP2, ENSG00000120709, PEG10, MYL6B-AS1, SLC25A17, DCTN4, RTBDN-AS1, EOLA2-DT,
C19orf73, TLK2, AL358072.1, C11orf71, ZNF436, ZER1, CAPZB, RELT, ECI2, PANK3, HEATR6, UBE2V1, ENSG00000278050, HNRNPUL1, ADGRE2, KMT2A, NLGN2, MLST8, HNRNPF, SDC4, TMEM35B, PDS5B, RND2, IKBKB-DT, MEF2C-AS1,
LINC00620, BMP2K-DT, VIRMA-DT, NFATC2, MBD5, CMTM3, ZBTB18, ENSG00000256594, SLC1A4, MIR193BHG, ENSG00000259899, BRWD3, CYFIP1, NLK, AHNAK2, ENSG00000224505, ZNF592, ZNF217, IFIT1, ZKSCAN2, INPP5D, ATXN7L2, TUBA4B, MAST1, ADD3,
CGGBP1, SEC13, AC131235.3, TPP2, STX6, DNAH2, ENSG00000259826, AC145285.3, LINC01732, MTCH2, TYW2, RNVU1-15, CLCN2, MBOAT7, AL139246.5, JUN, NR3C2, ASTN2, HMGN2, DVL3, WIZ, ENSG00000236153, CHD3, NFIB, LEPROTL1,
CCL3-AS1, TSPOAP1, LGI4, ELOC, MED22, MPHOSPH9, PBX2, ARFIP1, PPP2R1A, KTN1-AS1, DLG4, ENSG00000246982, MIR4729, CLDN4, PRAME, ZHX3, ENSG00000170919, RNU6-2, DNAJB2, FAM117B, SEPTIN7P13, CCDC66, LRRC4B, IRF2BP2, CHD1,
STK11IP, PKNOX2, ZNF211, AKIRIN1, KCNH2, ENSG00000281311, ENTPD3, TGFBR3, ZNF579, NAA11, DCAF5, SDCBP, CPT1C, MRPL36, LIN28A, RFX7, ELP1, C6orf89, ENSG00000261485, ENSG00000181222, ENSG00000230185, SAR1A, CASZ1, NBN, GMPR2,
MIR378D2HG, HMGB1P50, TUBB, ATP8A1, CAMSAP2, EIF4E1B, BCL3, MCCC2, SOD2, AC079313.2, AC005920.1, STMN1, UBE2E3, ENSG00000260157, CLK4, SNORA57, PRKX, ENSG00000182257, PIKFYVE, WDR43, MAP1B, CIRBP, GPBP1, GTF3C2, SPAG1,
AC010336.1, PLXNB1, CCDC77, SRSF1, NCAPH2, TFDP1, URAHP, FOXJ2, UBTF, LINC02028, FXR1, EPM2A, KAT6A, ENSG00000267432, Z82244.2, ZKSCAN8, ZZZ3, TMEM256, SGCE, PNRC1, ENSG00000267340, SYNCRIP, LIG4, AP001453.1, ENSG00000254678,
MOB3C, ZNF783, GBA1LP, AP3M1, PIK3CA-DT, CCDC106, SPRY2, STAG3, USF2, FKRP, PAX6, PIPOX, ENSG00000235494, PLEKHA6, HDHD5-AS1, ANAPC13, AC091564.6, DSN1, LAX1, ZSWIM9, WRNIP1, MADD, GPR35, RUVBL2, ZMIZ1-AS1,
HLX, RCN1, PPP1R15B, CRACR2B, ENSG00000272562, NFKB2, TMEM259, GRIK5, AIG1, RBM3, SRRM1, TP53INP1, POLR2J3-UPK3BL2, ALAD, RPL7A, ANKRD62, GPANK1, RNF44, ACYP1, RCAN3, HID1, CRYZ, SMPD4BP, GRTP1, ZBTB22,
ZBTB12, ADNP, GGA2, BHLHE40, LINC01635, CCDC183, ARAF, PYCR2, AC005759.1, ZNF710, MIR6089, RASA1, DCLRE1A, AC084018.2, Telomerase-vert, SNORD101, HSF2, SQSTM1, LEPR, TSPAN31, AC015849.2, XKR9, ARPC5, SUPT3H, LMNA,
ENSG00000256164, HSDL2, MARCHF6-DT, AGPAT3, ENSG00000280417, RCOR3, ENSG00000124224, AL360182.2, MMACHC, RCAN1, PDXK, NES, TMEM187, RPUSD1, ENSG00000177337, ZNF442, DAZAP2, USP21, ENSG00000139323, PPFIA3, TCF4, ENSG00000186184, APTX, API5, TMEM120B,
AC010761.2, STRIP1, CFAP410, PPP1R12A-AS1, LOC105378289, ETV3, IGLON5, MYCBP2-AS1, SSRP1, MME, CTC1, ELAVL3, PPP1R12A, PNRC1-DT, AC100830.2, PAFAH1B2, RAD51C, OBSL1, UBE2B, NRIP1, ENSG00000159239, MIR4492, EPC1-AS1, PIAS2, CAMTA2,
HSPB8, CYB5R1, FCHSD1, PIERCE1, KEAP1, SH2B3, INTS6-AS1, LOC124900372, FXYD7, CDC42BPB, STMN3, CHD7, FCHO1, KIFC2, KAT6B, SLC12A2, RIMKLB, NUMA1, ATP6V1G2-DDX39B, RNU6-268P, SMG7, SPART, RAB7A, SUMO2, ZKSCAN5,
CHRNA7, SBK1, GLS, CDK5RAP3, CEBPG, LINC02965, BAZ2B, ELOA-AS1, IRF2BP1, EPHA2, RPL41, ZNF280D, KMT2D, TSC22D1, FAM222B, ZNF653, MIR4766, FAAP20, KDM2A
